Organism: Mus musculus
Source: CellMarker 2.0
Tissue: Pancreas
Condition: normal

Marker genes (7):
- Krt19 (keratin 19): experiment (PMID 34478642)
- Ca2 (carbonic anhydrase 2): reported as CAII; experiment (PMID 16586439)
- Sgpp1 (sphingosine-1-phosphate phosphatase 1): reported as SPP1; experiment (PMID 32247924)
- Krt8 (keratin 8): experiment (PMID 34973294)
- Krt18 (keratin 18): experiment (PMID 34973294)
- Sox9 (SRY (sex determining region Y)-box 9): experiment (PMID 34973294)
- Epcam (epithelial cell adhesion molecule): experiment (PMID 34973294)

Cell type: Ductal cell, Pancreas
Cell Ontology: CL:1001225
Papers: Timing and expression pattern of carbonic anhydrase II in pancreas. Developmental dynamics : an official publication of the American Association of 2006 (PMID 16586439) | Characterizing pancreatic b-cell heterogeneity in the streptozotocin model by single-cell transcriptomic analysis. Molecular metabolism 2020 (PMID 32247924) | Ductal Ngn3-expressing progenitors contribute to adult β cell neogenesis in the pancreas. Cell stem cell 2021 (PMID 34478642) | Loss of Rnf43 Accelerates Kras-Mediated Neoplasia and Remodels the Tumor Immune Microenvironment in Pancreatic Adenocarcinoma. Gastroenterology 2022 (PMID 34973294)
